Organism: Homo sapiens
Source: Harmonizome dataset Pathway Commons Protein-Protein Interactions
Set type: interacting protein
Association: protein-protein associations from low-throughput or high-throughput protein-protein interaction data
Measurement: association by data aggregation

Genes (368):
AARS1, ABAT, ABCF1, ACAA1, ACAD9, ACLY, ACO2, ACTB, ACTC1, ACTN1, ACTN4, AHNAK, ALB, ALDOA, ALDOC, ANGPT2, ANKAR, ANKMY2, ANP32A, ANP32B, ANXA2, AP3D1, APEX1, ARF1, ARHGAP1,
ARPC4, ASNS, ASPH, ATIC, ATP1A1, ATP2A2, ATP5F1A, ATP5F1B, ATP6V1G2, BOLA2, BPNT1, BZW1, CAB39, CAD, CALB1, CALCOCO2, CALM1, CALU, CAND1, CCT7, CDC45, CDC73, CDIPT, CDK2, CDK5,
CEP290, CFL1, CKB, CKM, CKMT1A, CLIC1, CLTC, CLTCL1, CNDP2, CNTNAP2, COPA, COPG1, CPLX1, CRISPLD2, CS, CSE1L, CSNK2A1, CTSD, CTTN, CUL3, DAGLB, DCD, DCPH1, DDAH1, DDX3X,
DHX29, DHX9, DNAJA1, DNM1, DNM1L, DPYSL2, DRC4, DSG1, DSP, DYNC1H1, DYNLL1, ECH1, ECPAS, EEF1A1, EEF1A2, EEF1G, EEF2, EIF4A1, EIF4G3, EIF5A, EMD, ENO1, ENO3, ERC2, ESYT1,
ETFA, EXOC1, EXOC4, EZR, FAR1, FASN, FBXO2, FERMT2, FH, FIS1, FKBP1A, FLG2, FLNA, FLNB, FLNC, FSCN1, FYCO1, G6PD, GANAB, GAPDH, GARS1, GDI1, GDI2, GEMIN2, GEMIN4,
GNAI1, GOT1, GPC4, GPI, GRB10, GSN, GSTM1, GTF3C4, GUK1, HADHA, HADHB, HBA2, HDHD5, HEBP2, HIRIP3, HNRNPA2B1, HNRNPF, HNRNPK, HRNR, HSF1, HSP90AA1, HSP90AB1, HSP90B1, HSPA1B, HSPA5,
HSPA6, HSPA8, HSPA9, HSPB1, HSPD1, HSPE1, HSPH1, HUWE1, HYOU1, IDH1, IDH2, IGHG1, INPP4B, IPO7, IQCB1, IQGAP1, IQGAP3, ITGA11, JUP, KPNB1, KRT10, KRT18, KRT19, KRT77, KRT8,
KYNU, LDHA, LDHAL6A, LOX, LPCAT2, LTN1, MAG, MAP1B, MAPRE1, MARK2, MCM5, MDH1, MDH2, MED14, MOGS, MRPL16, MSR1, MTHFD1, MYH10, MYH9, MYO1C, NACA, NAP1L1, NEFM, NHERF1,
NIF3L1, NME1, NME2, NPEPPS, NPM1, NSDHL, NUDT3, NUMA1, NUP188, OPA1, OTUB1, OXCT1, OXSR1, P4HB, PABPC1, PAFAH1B1, PCBP1, PCK2, PCP4, PCP4L1, PDIA3, PDIA4, PEA15, PEBP1, PFDN2,
PFKL, PFKP, PFN1, PGAM1, PGD, PGK1, PGM2, PHGDH, PKLR, PKM, PLCB3, PPP2R2D, PPP3R1, PRDX1, PRDX2, PRDX3, PRDX6, PRKAR2A, PRKDC, PRPF8, PRXL2A, PSMA1, PSMA2, PSMA3, PSMA4,
PSMA5, PSMA6, PSMA7, PSMB1, PSMB2, PSMB3, PSMB5, PSMB6, PSMB7, PSMC1, PSMC6, PSMD2, PSMD6, PTPN11, PUS1, PYGB, QDPR, RAB10, RAB14, RAB1A, RAB35, RAB3C, RAB7A, RACK1, RAN,
RAP2C, RCN2, RNH1, RPL18, RPL31, RPLP0, RPS10, RPS11, RPS14, RPS16, RPS19, RPS2, RPS24, RPS25, RPS7, RRBP1, RTCB, RUVBL1, SARS1, SEC16A, SEC22B, SEC23A, SERPINH1, SF3B1, SGPL1,
SH3BGRL2, SHMT2, SIN3A, SKP1, SLC25A3, SLC3A2, SLC5A3, SMN2, SPATA24, SPTAN1, SQOR, SSBP1, STXBP1, SVOPL, SYN2, SYNCRIP, SYNE1, TAGLN2, THBS1, TIMM44, TKT, TMED10, TMX1, TNPO2, TOPBP1,
TPI1, TPM1, TRAP1, TRIM21, TRIM25, TRIM28, TUBA1A, TUBA1B, TUBA1C, TUBA3C, TUBA4A, TUBA4B, TUBB, TUBB1, TUBB2A, TUBB3, TUBB4B, TUBB6, TUBB8, TWF2, TXN, UBC, UBE2K, UBE2L3, UBE2V1,
UBE3B, UCHL1, UGDH, VAMP2, VCL, VCP, VPS45, WDR1, XPO5, XPOT, XRCC5, XRCC6, YBX1, YBX3, YWHAB, YWHAE, YWHAZ, ZNFX1

Set: DTD1
D-tyrosyl-tRNA deacylase 1. The protein encoded by this gene is similar in sequence to histidyl-tRNA synthetase, which hydrolyzes D-tyrosyl-tRNA(Tyr) into D-tyrosine and free tRNA(Tyr). The encoded protein is found in the cytoplasm. [provided by RefSeq, Jul 2008] (NCBI Entrez Gene Database, 92675)
Link: http://www.ncbi.nlm.nih.gov/gene/92675
